# Glomangioma

Organism: Homo sapiens
Source: Harmonizome dataset DISEASES Text-mining Gene-Disease Association Evidence Scores 2025
Set type: disease
Association: gene-disease associations from automated text-mining of biomedical literature
Measurement: association by text-mining

Genes (77):
GLMN CALD1 TEK CCM2 KRIT1 CD34 PDCD10 SYNGAP1 RBX1 RASA1 SYP MAP3K3 PECAM1 CUL1 AGGF1 CUL7 ACVRL1 RNF7 GNA14 C16orf95 SKP1 SPDYE6 CDC34 SOX18 ANTXR1
FBXW8 SPDYE2B CAND1 GNA11 FOXC2 CCBE1 ZSWIM6 EPHB4 EVPLL FLT4 NTRK1 KIT CD99L2 GNAQ FBXW7 CD99 GDF2 GOLGA6L4 TRIM49C PIK3CA NPIPB9 CUL9 ARIH1 NCAM1 NPIPB7
STAT6 FKBP4 OR2AG1 SPDYE1 NOTCH3 GJC2 CHGA COPS4 ENO2 CUL2 MYH14 HECW2 CUL4A CUL3 NPIPB6 SMAD4 NF1 ENG SLC2A1 NEDD8 KRT9 WT1 EFNB2 MFNG AKT1
SMTN ANGPT2
